Transcription factor: ZNF701 (zinc finger protein 701)
Species: Homo sapiens
Database: ChEA3 tissue library, lung
Content: genes co-expressed with the factor in samples of this tissue

Co-expressed genes (300):
PAPOLB, ATG4A, ZC3H8, ZNF536, C1orf94, AP000357.4, AMMECR1L, RPS4XP3, MPPE1, RP11-435I10.4, ZNF605, CALCB, CFAP74, ALG3, UBE2M, ADAM29, GOLGA8G, RP11-112J1.1, USP3, RP11-133K1.1, GLIS1, RP11-74C1.2, TMEM233, FUT2BP, ANKFN1,
PPHLN1, SLC35E4, RP11-34P1.1, ATG10, RP11-111H13.1, PLD4, WBP4, POLD4, C22orf39, RP11-889L3.1, SPRTN, GOSR2, HMGB1P8, SPOP, PLA2G5, EIF1AXP1, CABLES2, TTC8, TAF1, PAQR7, VTI1A, TARM1, C1orf159, RP11-286N22.8, ACOT7,
NMT2, KCNJ10, CTD-2521M24.4, EOLA2, SGO2, RPL15P2, COX15, RPL23AP87, SMUG1, RUNDC1, RIMKLA, CBR4, KCTD19, PALB2, SRR, BORCS7, PRKAG2, RPS3AP44, LYRM4, TSEN15, RP11-819M15.2, CNOT6, ZNF675, SKA1, FBXO24,
NIP7, SMARCD3, HAP1, GPAT3, CFAP97D1, AURKA, KCTD21, SAP130, RP11-15G8.1, ZNF773, RPL10AP6, COX6A1P2, SFR1, YY2, AC012454.4, CYP3A43, ALKBH3, UBL5, INO80B, PDE4C, ISG20L2, KCNJ12, DND1, COA1, LINC03042,
RRP8, TCEAL4, CEP63, BNIP3P37, ZNF620, CABP4, PLA2G10, ZRANB1, RPL12P38, DNAAF4, SLC13A5, ZBED11, AC090498.1, REX1BD, GPR82, RP11-153I24.5, VMA12, KBTBD12, BCAS4, HYLS1, FSAF1, ZNF785, PGAM1, RPUSD3, WFDC8,
SESN2, RP4-613B23.5, ATP6V0D1, RP11-49K24.6, ZNF766, MVB12A, APBA3, POLR3E, EMSY, IPO5P1, LIPT1, ZNF674, AMN1, MIS18BP1, MCPH1, DNAJC15, PIGB, KATNA1, MYCBPAP, STK4, FBXL8, UROD, RNF181, FAH, PIGH,
TPTE2P2, MND1, MRTO4, BPHL, USP6, DLEU1, ZNF816, PIGBOS1, ARMC10, ZNF470, MRPS31P5, TRDMT1, CLGN, PIN4, MED7, NSMCE2, LINS1, RP13-130D24.1, ZNF28, ZNF69, RP11-252A24.2, DDTL, CTD-2528L19.3, METTL8, ZNF20,
MIXL1, TAF1L, ZNF626, RBPJ, RASD2, CSRP3, TRAPPC2L, PHAX, CA5B, ERVK3-1, RAB22A, POLR2F, SMG1P7, ASB18, SUV39H2, ZNF737, CEP41, ZFYVE19, TTC22, RPS6P20, LETM2, YY1AP1, ZNF528, SIGLEC11, ZNF557,
MRPS25, ZNF232, SDHAP1, ZNF383, SIM1, KRT42P, ERMN, CYP20A1, DBT, MRPL47, SCAND2P, MBD3, ELOF1, SLC26A8, SLC71A3P, ZNF529, CATSPERG, C9orf78, SLC35D4, UQCRHL, NTPCR, CWC22, RP3-449O17.1, ISCA2, ZNF571,
GREB1, TERB1, SAP30, ANKRD13C-DT, ZNF829, ETFBKMT, PFAS, POLN, FRG1HP, GTF2A2, PTRH1, ST7L, RP11-864N7.2, ZNF85, GTF2IP11, TRMT10B, TIMM8B, ZNF699, ZNF726, MIS18A, CCNB3P1, MRPS6, ZNF813, GOT1, ZNF702P,
CNPY2, KLHDC2, C19orf25, CTD-2245F17.3, ZNF200, ABHD17B, RPS27A, RP11-12A20.7, ZNF619, EIF4E, ZNF43, UBQLN1P1, CCDC162P, CCDC66, FAM182B, LUC7L, ZNF765, SLC18B1, CCNF, GTF2H2B, ZNF525, ZNF551, DFFA, AFG1L, SFPQ,
POLR1HASP, MTF2, GEMIN8, RP11-849H4.2, ZNF568, SEPTIN7P2, LAMTOR2, ZFP82, C2orf92, LPP, PCCA, TCP1, AP000304.12, CTD-3105H18.18, ACYP2, AGMO, MCF2L2, PIGM, SUN3, ZNF564, SEPTIN14, ZNF233, NOTCH2NLA, NDUFAF6, LRRC28
